Warburg micro syndrome 4
Xenopus tropicalis, Alliance of Genome Resources disease annotations

A Warburg micro syndrome that has material basis in autosomal recessive inheritance of homozygous or compound heterozygous mutation in the TBC1D20 gene on chromosome 20p13.

Identifier: DOID:0110719
Synonyms: micro syndrome 4; WARBM4
Parent terms: is a Warburg micro syndrome
Evidence codes: IEA electronic annotation

Associated genes (1):
- tbc1d20 (TBC1 domain family member 20): implicated via orthology, IEA based on TBC1D20 (Hsa), Tbc1d20 (Mmu)
